Relations of Homo sapiens OLR1 in MSigDB transcription factor motif sets, through Pathway Commons

OLR1 has its expression controlled by FOXJ2; JUN.